Organism: Mus musculus (genes given as human orthologs)
Source: Harmonizome dataset MPO Gene-Phenotype Associations
Set type: phenotype
Association: gene-phenotype associations from phenotyping studies of knockout mice
Measurement: association by various assays depending on phenotype

Genes (359):
ABCA1, ABCA12, ABCA7, ABCB11, ABCB4, ABCC2, ABCC6, ABCG1, ABCG5, ABCG8, ACADS, ACOT11, ACOT13, ACTB, ADCY10, ADCYAP1, ADGRF5, ADIPOR1, ADIPOR2, ADORA2B, AEBP1, AGL, AGRP, AHCYL1, AKAP9,
ALMS1, ALOX5, AMACR, ANGPTL3, ANGPTL4, ANGPTL6, AP2A2, APC, APOA1, APOA2, APOA4, APOA5, APOB, APOBEC1, APOC1, APOC3, APOE, APOF, APOM, AQP12A, AQP8, ARHGDIA, ARSK, ASNS, ASPM,
ATXN2, BAG3, BBS4, BBS5, BCO1, BHMT, BPNT1, BRD2, BSCL2, BTK, CACNG3, CAT, CBX6, CCDC77, CCKAR, CCR2, CD36, CD44, CDH23, CDKN1A, CDKN1B, CEBPA, CES1, CHD7, CIB2,
CLOCK, CLPS, COL4A5, CPE, CRH, CRHR2, CSPG4, CTF1, CXCL14, CYP19A1, CYP27A1, CYP46A1, CYP7B1, CYP8B1, DARS2, DBI, DBN1, DDI2, DDIT3, DGAT1, DHCR24, DHCR7, DHRS2, DIO1, DIXDC1,
DLG2, DLK1, DLL1, DNAJC15, DNAJC5G, DUSP1, ELMOD1, ELOVL6, ENTPD5, EPM2A, ESR1, FA2H, FABP2, FABP3, FABP6, FAM117B, FFAR4, FGF10, FGF21, FGF23, FGL1, FLG, FOXA1, FOXO1, FTO,
G6PC1, G6PC3, GALR3, GATM, GCGR, GCK, GHR, GHRHR, GIT2, GNAS, GNMT, GPAM, GPBAR1, GPD2, GPIHBP1, GPR12, GPR26, GPR39, GUSB, HIF1AN, HNF1A, HNF4A, HPN, HSD11B1, HSD3B7,
HTR2C, IL10, IL1RN, ILKAP, INPP5K, INPPL1, IRS1, IRS2, JAK1, JUND, KCNE3, KDM3A, KISS1R, KIT, KLB, KMT2B, KMT5B, KPNA1, LAMA2, LAMB2, LCAT, LCH, LDLR, LDLRAP1, LEP,
LEPR, LIPA, LIPC, LIPE, LIPG, LMF1, LPIN1, LPL, LRP5, MALRD1, MAP3K1, MARK2, MARK4, MBP, MBTPS1, MCF2L, MECP2, MGAT4B, MIA2, MIER1, MIR122, MLXIPL, MOGAT2, MPV17, MRAP2,
MSTN, MTA1, MTTP, MYO6, MYO7A, MYSM1, NCEH1, NCOA3, NCOA6, NDST3, NEU4, NMU, NOS2, NOS3, NPC1, NPC1L1, NPC2, NPHP3, NPL, NR0B2, NR1D1, NR1D2, NR1H2, NR1H3, NR1H4,
NR2C2, NR5A2, NRCAM, NSUN2, OCA2, OED, OSBPL8, OSMR, OSTM1, P2RX6, P2RY13, PABPC4, PARVB, PCMT1, PCSK9, PCTP, PDE10A, PDZK1, PEMT, PEX2, PHYH, PIK3C2A, PIK3CB, PITPNM1, PITX3,
PLA2G12B, PLA2G15, PLA2G6, PLAGL2, PLP1, PLSCR3, PLTP, PLVAP, PNLIP, PNPLA2, PON1, PON2, POR, PPARA, PPARD, PPARG, PPARGC1B, PRKAB1, PRKAR2B, PRKCI, PRLHR, PSEN1, RAPGEF3, REG3G, RETREG3,
RGN, RGS4, RNF10, RORA, RRM2B, RSBN1, SAA1, SAMD4A, SAR1B, SC5D, SCARB1, SCD, SCIMP, SCP2, SEC14L2, SEC16B, SEC24A, SEC61A1, SERF1A, SERPINA12, SERPINE1, SERTAD2, SETD1A, SFRP5, SFTPD,
SIK3, SIRT2, SIRT3, SIRT6, SLC10A2, SLC16A2, SLC27A5, SLC2A8, SLC37A4, SLC3A1, SLC51A, SLCO1B3, SMPD1, SMYD2, SNAP47, SOAT1, SOAT2, SPTLC2, SREBF1, SREBF2, SSTR1, STARD10, STARD3, STARD4, STEAP4,
STK32A, SULT2B1, SYT1, TBC1D10A, TBC1D2B, TCEAL9, TCF7, TERF2IP, TLR2, TLR5, TM9SF4, TMC6, TMEM68, TNFSF4, TNS2, TRPC2, TRPC3, TSHR, TUB, TXNIP, TYK2, UACA, UBE3B, UHMK1, UMOD,
USH1C, USP33, UTS2, VANGL2, VLDLR, WHRN, WRN, WWOX, XPNPEP1

Gene list: abnormal cholesterol homeostasis
Link: http://www.informatics.jax.org/searches/Phat.cgi?id=MP:0005278
